Organism: Canis lupus familiaris
Source: Gene Ontology annotations
Aspect: biological process
Evidence codes: IBA biological aspect of ancestor; IEA electronic annotation

Genes annotated directly (2):
- CDKN1B (cyclin dependent kinase inhibitor 1B): involved in, IBA
- CDKN1C (cyclin dependent kinase inhibitor 1C): involved in, IBA

Genes annotated directly: involved in, IEA (14):
- ACVR1 (activin A receptor type 1)
- APC (APC regulator of WNT signaling pathway)
- CDKN2B (cyclin dependent kinase inhibitor 2B)
- CDKN2D (cyclin dependent kinase inhibitor 2D)
- DACT1 (dishevelled binding antagonist of beta catenin 1)
- DCUN1D3 (defective in cullin neddylation 1 domain containing 3)
- DLG1 (discs large MAGUK scaffold protein 1)
- E2F7 (E2F transcription factor 7)
- FAM107A (family with sequence similarity 107 member A)
- INHBA (inhibin subunit beta A)
- PITPNM1 (phosphatidylinositol transfer protein membrane associated 1)
- PTEN (phosphatase and tensin homolog)
- RB1 (RB transcriptional corepressor 1)
- ZNF655 (zinc finger protein 655)

Genes annotated directly: involved in, IBA; IEA (4):
A0A8I3Q402, KANK2, RBL1, RBL2

Further genes annotated to more specific terms (5):
PRKDC RFWD3 SDE2 CCND1 PLK3

GO term: negative regulation of G1/S transition of mitotic cell cycle
Any signaling pathway that decreases or inhibits the activity of a cell cycle cyclin-dependent protein kinase to modulate the switch from G1 phase to S phase of the mitotic cell cycle.
Identifier: GO:2000134
Parent terms: is a negative regulation of mitotic cell cycle phase transition; is a negative regulation of cell cycle G1/S phase transition; is a regulation of G1/S transition of mitotic cell cycle
Regulates: negatively regulates G1/S transition of mitotic cell cycle
Child terms with annotated genes: mitotic G1/S transition checkpoint signaling (5)
